A-253
Homo sapiens, Enrichr library DepMap CRISPR GeneDependency CellLines 2023

Set type: genes whose CRISPR knockout reduces the fitness of a cancer cell line
Resource: https://depmap.org/

Genes (321):
AARS2, ADAT3, AGAP9, AKTIP, AMBRA1, ANKRA2, ANKRD49, ARHGAP29, ARID2, ASH2L, ATP5ME, ATP5MG, ATP5PF, ATP5PO, ATXN10, B3GAT3, BBLN, BIRC6, BRD7, BRMS1, C18ORF21, C1D, C1QBP, CA5A, CACYBP,
CAND1, CBLL1, CCDC12, CCDC88B, CD2BP2, CDC25A, CDC42SE1, CDCA3, CDK5RAP3, CEP43, CEP85, CHCHD3, CHD8, CIAO2A, CIMAP3, CKAP2L, CLPB, CMC1, CNOT2, COG2, COP1, COXFA4, CPAMD8, CRIPT, CTAGE9,
CTDNEP1, CYB5B, DARS2, DDA1, DERL2, DET1, DHX30, DOLPP1, DPPA3, DPY19L2, DUXA, EAF1, EEF1A1, EGFR, ENSA, EPC1, EPC2, ERBB2, ERBB3, ERI1, EXTL2, FAAP24, FADD, FANCL, FANCM,
FCGR1A, FIS1, FOSL1, FOXO3, GGTLC1, GLMN, GMNN, GNL1, GOLGA6D, GOLGA8M, GOLGA8R, GRAP, GRK2, GSDMA, H2BC3, HAO2, HAPSTR1, HAX1, HEXIM1, HJV, HNRNPA1L2, HSD17B10, HSD17B7, HSPA13, HTRA2,
IDH3A, INTS13, INTS14, INTS15, INTS4, IQGAP1, ITGB1, JUNB, KCNJ9, KDM8, KLF16, KMT2D, KMT5B, KRAS, KRT8, KRTCAP2, LAMTOR4, LARS2, LCE1F, LCE2C, LCE3A, LEMD2, LENG8, LGALS9, LLPH,
LMNA, LRRC37A2, LRRC37B, LTBP3, MAJIN, MAP4K2, MARK2, MED7, METTL1, METTL15, METTL17, MIX23, MPRIP, MRE11, MRM2, MRPL12, MRPL16, MRPL17, MRPL18, MRPL20, MRPL23, MRPL24, MRPL48, MRPL50, MRPL51,
MRPL54, MRPL58, MRPS15, MRPS18B, MRPS25, MRPS27, MRPS31, MRPS7, MT1G, MTCH2, MTRF1L, MTX2, MYBL2, NACA2, NCKAP1, NDUFA10, NDUFAF4, NDUFB1, NDUFB8, NDUFS2, NME2, NPAS4, NPM1, NR2C2AP, NRAS,
NRBF2, NRDC, NSMCE1, NSMCE2, NSMCE4A, NUP35, NUP58, ODR4, OR1Q1, OR2V1, OR4C46, ORC3, OST4, PARL, PARS2, PC, PCNX3, PDZK1, PFDN4, PIGH, PITRM1, PNISR, POLR2M, POM121, PPP6R3,
PRKRIP1, PRORP, PRR3, PRRC2A, PSMG1, PTCD1, PTP4A1, PYURF, RAB6A, RARS2, RASGRP2, RCC1L, RCOR2, RELA, RGP1, RGPD4, RHPN1, RLIM, RMI2, RNASEK, RPL13A, RPL15, RPL21, RPL23A, RPL35A,
RPL36A, RPL6, RPL7L1, RPRD1B, RPS10, RPS2, RPSA, RRN3, RTRAF, SAP130, SCAF1, SCYL1, SETDB1, SFTA2, SHC1, SLC39A10, SMARCC1, SMG1, SNAI2, SNRPD3, SOWAHC, SPACDR, SPATA31A7, SPRR1B, SRRM2,
SSBP3, SSR2, ST13, STAG2, STIP1, STK40, STX4, STXBP3, SUMO2, TAF1D, TAFAZZIN, TFAP4, THAP12, THOC6, TIGD1, TIGD3, TIMM17A, TIPARP, TM7SF2, TMEM165, TMEM167A, TMEM242, TMEM41B, TMEM97, TMSB10,
TNFAIP3, TNPO1, TOX4, TP63, TPRKB, TRAPPC2L, TRIM43, TRIM46, TRMT10C, TSFM, TSGA10IP, TSLIG3B, TUFM, TWF1, TWNK, TXNRD1, UBA5, UBA6, UBB, UBE2V1, UBR5, UFC1, UFM1, UQCRQ, USP18,
VPS4A, VPS52, VPS53, VPS54, VTI1B, WAC, WDR36, WDR70, WDR73, WWTR1, YME1L1, YWHAZ, ZBTB39, ZC3H13, ZFP36L1, ZFX, ZNF143, ZNF236, ZNF285, ZNF593, ZNF789
